# amidase activity (GO:0004040)

Organism: Mus musculus
Source: miEAA, GO Annotations indirect mature

microRNAs (4):
mmu-miR-3067-5p, mmu-miR-706, mmu-miR-3102-3p, mmu-miR-703
